MEKK2 messenger RNA (MAP3K2 mRNA)
Therapeutic Target Database, literature-reported target

Gene: MAP3K2
Synonyms: Mitogen-activated protein kinase kinase kinase 2 (mRNA); MEKK2 (mRNA); MEKK 2 (mRNA); MEK kinase 2 (mRNA); MAPKKK2 (mRNA)
Class: mRNA target
EC number: EC 2.7.11.25
Function: Regulates the JNK and ERK5 pathways by phosphorylating and activating MAP2K5 and MAP2K7. Plays a role in caveolae kiss-and-run dynamics. Component of a protein kinase signal transduction cascade.

Drugs by highest clinical status
Investigative: ISIS 113909; ISIS 113871; ISIS 113874; ISIS 113908; ISIS 113902; ISIS 113906; ISIS 113904; ISIS 113907; ISIS 113903; ISIS 113858; ISIS 113905; ISIS 113872; ISIS 113873
